Gene list: TG(22:1(13Z)/18:2(9Z,12Z)/20:4(8Z,11Z,14Z,17Z))
Species: Homo sapiens
Database: Harmonizome dataset HMDB Metabolites of Enzymes
Link: http://www.hmdb.ca/metabolites/HMDB51675
Set type: metabolite
Association: protein-metabolite associations by manual literature curation
Measurement: association by literature curation

Genes (34):
- DGAT2 (diacylglycerol O-acyltransferase 2)
- CES1 (carboxylesterase 1)
- CD36 (CD36 molecule (CD36 blood group))
- PLB1 (phospholipase B1)
- MOGAT2 (monoacylglycerol O-acyltransferase 2)
- DGAT1 (diacylglycerol O-acyltransferase 1)
- APOE (apolipoprotein E)
- LPL (lipoprotein lipase)
- APOA1 (apolipoprotein A1)
- APOA5 (apolipoprotein A5)
- PNLIPRP2 (pancreatic lipase related protein 2 (gene/pseudogene))
- CPT2 (carnitine palmitoyltransferase 2)
- CEL (carboxyl ester lipase)
- PNPLA4 (patatin like domain 4, phospholipase and triacylglycerol lipase)
- LIPG (lipase G, endothelial type)
- SLC27A1 (solute carrier family 27 member 1)
- CETP (cholesteryl ester transfer protein)
- CPT1A (carnitine palmitoyltransferase 1A)
- MTTP (microsomal triglyceride transfer protein)
- PNPLA3 (patatin like domain 3, 1-acylglycerol-3-phosphate O-acyltransferase)
- MOGAT3 (monoacylglycerol O-acyltransferase 3)
- LIPC (lipase C, hepatic type)
- APOC3 (apolipoprotein C3)
- LIPF (lipase F, gastric type)
- LIPA (lipase A, lysosomal acid type)
- APOA4 (apolipoprotein A4)
- PNLIPRP1 (pancreatic lipase related protein 1)
- PNLIP (pancreatic lipase)
- LIPE (lipase E, hormone sensitive type)
- APOB (apolipoprotein B)
- P4HB (prolyl 4-hydroxylase subunit beta)
- MGLL (monoglyceride lipase)
- MOGAT1 (monoacylglycerol O-acyltransferase 1)
- CPT1B (carnitine palmitoyltransferase 1B)
